Organism: Homo sapiens
Source: miEAA, GO Annotations indirect mature

microRNAs (77):
hsa-miR-1248 hsa-miR-1273h-3p hsa-miR-1277-5p hsa-miR-129-5p hsa-miR-1299 hsa-miR-1304-3p hsa-miR-136-3p hsa-miR-146a-5p hsa-miR-183-5p hsa-miR-190a-3p hsa-miR-204-5p hsa-miR-21-5p hsa-miR-211-5p hsa-miR-3158-5p hsa-miR-3166 hsa-miR-3187-3p hsa-miR-329-3p hsa-miR-335-5p hsa-miR-362-3p hsa-miR-3663-5p hsa-miR-3675-3p hsa-miR-376a-3p hsa-miR-376b-3p hsa-miR-3924 hsa-miR-3941
hsa-miR-4418 hsa-miR-4435 hsa-miR-4438 hsa-miR-4527 hsa-miR-4667-3p hsa-miR-4684-5p hsa-miR-4701-5p hsa-miR-4714-3p hsa-miR-4716-5p hsa-miR-4731-5p hsa-miR-4732-3p hsa-miR-4749-3p hsa-miR-4755-3p hsa-miR-4755-5p hsa-miR-4771 hsa-miR-4778-3p hsa-miR-4781-3p hsa-miR-4789-3p hsa-miR-4789-5p hsa-miR-5006-3p hsa-miR-5011-5p hsa-miR-505-3p hsa-miR-5089-5p hsa-miR-509-3-5p hsa-miR-509-5p
hsa-miR-5193 hsa-miR-548s hsa-miR-5589-5p hsa-miR-588 hsa-miR-603 hsa-miR-6078 hsa-miR-6128 hsa-miR-6131 hsa-miR-619-5p hsa-miR-623 hsa-miR-6503-5p hsa-miR-6504-3p hsa-miR-6506-5p hsa-miR-6753-3p hsa-miR-6807-5p hsa-miR-6854-5p hsa-miR-6875-3p hsa-miR-6881-3p hsa-miR-6887-3p hsa-miR-6890-3p hsa-miR-7107-3p hsa-miR-7151-3p hsa-miR-7705 hsa-miR-8485 hsa-miR-874-5p
hsa-miR-875-3p hsa-miR-877-3p

microRNA set: 11-cis retinal binding (GO:0005502)
